Gene list: MP_ABNORMAL_CD8_POSITIVE_ALPHA_BETA_CYTOTOXIC_T_CELL_MORPHOLOGY
Species: Mus musculus
Database: MSigDB 2026.2.Mm, Mammalian Phenotype Ontology
Description: any structural anomaly of a CD8-positive, alpha-beta T cell capable of killing target cells in an antigen specific manner
Exact source: MP:0002436

Members (14):
Mbd2 B2m Nkg7 B4galt3 Psmb9 Tbx21 Cytip Lgals3 Dock2 Psmb10 Cimap2 Themis Slc39a3 Serpinb9
